Organism: Homo sapiens
Source: DSigDB
Evidence: PubChem bioassay activity

Targets (1):
- GMNN (geminin DNA replication inhibitor): Potency 11.5821 uM

Compound: CHEMBL1083667
